Organism: Drosophila melanogaster
Source: Alliance of Genome Resources disease annotations
Evidence codes: IEA electronic annotation

Associated genes (1):
- Mitf (mitf): implicated via orthology, IEA based on Mitf (Mmu)

Disease: Camurati-Engelmann disease
An osteosclerosis characterized by the cortical thickening of the diaphyses of the long bones.
Identifier: DOID:4997
Synonyms: CAEND; Camurati-Engelmann syndrome; CED; diaphyseal dysplasia; diaphyseal hyperostosis; Engelman's disease
Parent terms: is a monogenic disease; is a osteochondrodysplasia; is a osteosclerosis
